# TG(22:2(13Z,16Z)/20:3n6/18:4(6Z,9Z,12Z,15Z))

Organism: Homo sapiens
Source: Harmonizome dataset HMDB Metabolites of Enzymes
Set type: metabolite
Association: protein-metabolite associations by manual literature curation
Measurement: association by literature curation

Genes (34):
- LIPE (lipase E, hormone sensitive type)
- CPT1B (carnitine palmitoyltransferase 1B)
- LIPG (lipase G, endothelial type)
- PNLIPRP2 (pancreatic lipase related protein 2 (gene/pseudogene))
- DGAT2 (diacylglycerol O-acyltransferase 2)
- APOA5 (apolipoprotein A5)
- APOB (apolipoprotein B)
- APOA4 (apolipoprotein A4)
- SLC27A1 (solute carrier family 27 member 1)
- LPL (lipoprotein lipase)
- DGAT1 (diacylglycerol O-acyltransferase 1)
- PNLIPRP1 (pancreatic lipase related protein 1)
- CPT2 (carnitine palmitoyltransferase 2)
- CD36 (CD36 molecule (CD36 blood group))
- LIPC (lipase C, hepatic type)
- MOGAT1 (monoacylglycerol O-acyltransferase 1)
- LIPA (lipase A, lysosomal acid type)
- CEL (carboxyl ester lipase)
- P4HB (prolyl 4-hydroxylase subunit beta)
- APOA1 (apolipoprotein A1)
- PNPLA3 (patatin like domain 3, 1-acylglycerol-3-phosphate O-acyltransferase)
- CPT1A (carnitine palmitoyltransferase 1A)
- APOC3 (apolipoprotein C3)
- MGLL (monoglyceride lipase)
- LIPF (lipase F, gastric type)
- PNPLA4 (patatin like domain 4, phospholipase and triacylglycerol lipase)
- MOGAT2 (monoacylglycerol O-acyltransferase 2)
- APOE (apolipoprotein E)
- PLB1 (phospholipase B1)
- MTTP (microsomal triglyceride transfer protein)
- MOGAT3 (monoacylglycerol O-acyltransferase 3)
- PNLIP (pancreatic lipase)
- CES1 (carboxylesterase 1)
- CETP (cholesteryl ester transfer protein)

Link: http://www.hmdb.ca/metabolites/HMDB54525
